meiotic prometaphase I (GO:0098768)
Mus musculus, miEAA, GO Annotations indirect mature

microRNAs (3):
- mmu-miR-669b-5p
- mmu-miR-5101
- mmu-miR-1936
